# N-(3,5-bis(trifluoromethyl)phenyl)-5-chloro-2-hydroxybenzamide

Organism: Homo sapiens
Source: Harmonizome dataset CTD Gene-Chemical Interactions
Set type: chemical
Association: gene-chemical associations by manual literature curation
Measurement: association by literature curation

Genes (8):
CHUK F11R CXCL8 TNF NFKBIA EDNRB IKBKB RELA

Link: http://ctdbase.org/detail.go?type=chem&acc=C492919
